microRNA set: DNA damage response, signal transduction by p53 class mediator (GO:0030330)
Species: Homo sapiens
Database: miEAA, GO Annotations indirect mature

microRNAs (548):
hsa-miR-6855-5p hsa-miR-4286 hsa-miR-3934-3p hsa-miR-4747-5p hsa-miR-27a-5p hsa-miR-1297 hsa-miR-151a-5p hsa-miR-28-5p hsa-miR-937-5p hsa-miR-6124 hsa-miR-548az-3p hsa-miR-328-5p hsa-miR-4700-3p hsa-miR-605-5p hsa-miR-6753-3p hsa-miR-661 hsa-miR-1285-3p hsa-miR-6783-5p hsa-miR-30b-5p hsa-miR-4704-3p hsa-miR-3662 hsa-miR-7110-5p hsa-miR-3529-5p hsa-miR-6505-5p hsa-miR-17-3p
hsa-miR-6795-5p hsa-miR-3689e hsa-miR-6731-5p hsa-miR-4688 hsa-miR-3689a-5p hsa-miR-1262 hsa-miR-4761-5p hsa-miR-7-2-3p hsa-miR-361-5p hsa-miR-548f-5p hsa-miR-7847-3p hsa-miR-4455 hsa-miR-1299 hsa-miR-196b-5p hsa-miR-514b-3p hsa-miR-4725-3p hsa-miR-124-3p hsa-miR-543 hsa-miR-7107-3p hsa-miR-514a-3p hsa-miR-4651 hsa-miR-651-5p hsa-miR-4650-3p hsa-miR-548at-5p hsa-miR-30e-5p
hsa-miR-19a-3p hsa-miR-548a-3p hsa-miR-6798-5p hsa-miR-513b-3p hsa-miR-4692 hsa-miR-5047 hsa-miR-6847-5p hsa-miR-141-3p hsa-miR-1243 hsa-miR-4431 hsa-miR-6499-5p hsa-miR-6773-3p hsa-miR-644a hsa-miR-6513-5p hsa-miR-548ar-3p hsa-miR-3074-3p hsa-miR-4510 hsa-miR-4795-5p hsa-miR-625-3p hsa-miR-1244 hsa-miR-3688-5p hsa-miR-6752-5p hsa-miR-6751-5p hsa-miR-3132 hsa-miR-128-3p
hsa-miR-23c hsa-miR-375-3p hsa-miR-7161-3p hsa-miR-5572 hsa-miR-5003-5p hsa-miR-4716-3p hsa-miR-376a-5p hsa-miR-92a-1-5p hsa-miR-200a-5p hsa-miR-6797-5p hsa-miR-5586-3p hsa-miR-4464 hsa-miR-196a-5p hsa-miR-7-1-3p hsa-miR-548ah-5p hsa-miR-548am-3p hsa-miR-1252-3p hsa-miR-130a-5p hsa-miR-3173-3p hsa-miR-940 hsa-miR-215-5p hsa-miR-132-3p hsa-miR-3187-3p hsa-miR-6721-5p hsa-miR-4748
hsa-miR-4266 hsa-miR-140-5p hsa-miR-6722-3p hsa-miR-625-5p hsa-miR-518c-3p hsa-miR-548n hsa-miR-4671-5p hsa-miR-6803-5p hsa-miR-6760-5p hsa-miR-4322 hsa-miR-450a-1-3p hsa-miR-6850-3p hsa-miR-19b-1-5p hsa-miR-876-3p hsa-miR-107 hsa-miR-4661-3p hsa-miR-4664-5p hsa-miR-6804-5p hsa-miR-6743-5p hsa-miR-17-5p hsa-miR-125b-5p hsa-miR-1296-3p hsa-miR-10a-5p hsa-miR-4265 hsa-miR-6129
hsa-miR-3158-5p hsa-miR-22-3p hsa-miR-331-5p hsa-miR-146a-5p hsa-miR-3170 hsa-miR-4503 hsa-miR-6893-5p hsa-miR-23b-3p hsa-miR-3202 hsa-miR-6888-3p hsa-miR-484 hsa-miR-92a-3p hsa-miR-150-3p hsa-miR-6766-5p hsa-miR-4695-5p hsa-miR-1225-3p hsa-miR-541-5p hsa-miR-183-5p hsa-miR-30d-5p hsa-miR-191-5p hsa-miR-15b-5p hsa-miR-7160-5p hsa-miR-1184 hsa-miR-6894-5p hsa-miR-3178
hsa-miR-96-5p hsa-miR-5093 hsa-miR-548f-3p hsa-miR-548e-5p hsa-miR-6794-5p hsa-miR-3915 hsa-miR-7162-3p hsa-miR-3936 hsa-miR-648 hsa-miR-4703-5p hsa-miR-4781-3p hsa-miR-222-3p hsa-miR-4697-3p hsa-miR-887-3p hsa-miR-4644 hsa-miR-95-5p hsa-miR-4668-5p hsa-miR-26a-1-3p hsa-miR-4679 hsa-miR-1205 hsa-miR-548j-3p hsa-miR-2052 hsa-miR-8071 hsa-miR-548au-3p hsa-miR-7112-5p
hsa-miR-6819-5p hsa-miR-615-3p hsa-miR-638 hsa-miR-4715-5p hsa-miR-4764-5p hsa-miR-6798-3p hsa-miR-219a-5p hsa-miR-5693 hsa-miR-374c-5p hsa-miR-6890-5p hsa-miR-4516 hsa-miR-6883-5p hsa-miR-6882-5p hsa-miR-4666b hsa-miR-6785-5p hsa-miR-4732-3p hsa-miR-4284 hsa-miR-20b-5p hsa-miR-32-5p hsa-miR-548s hsa-miR-6772-5p hsa-miR-887-5p hsa-miR-1249-5p hsa-miR-548t-5p hsa-miR-194-3p
hsa-miR-4801 hsa-miR-3913-5p hsa-miR-106a-5p hsa-miR-608 hsa-miR-1290 hsa-miR-548bb-3p hsa-miR-3927-3p hsa-miR-331-3p hsa-miR-10b-5p hsa-miR-379-5p hsa-miR-21-5p hsa-miR-197-5p hsa-miR-548x-3p hsa-miR-15a-5p hsa-miR-433-3p hsa-miR-1287-5p hsa-miR-1271-5p hsa-miR-499a-3p hsa-miR-4280 hsa-miR-4712-5p hsa-miR-30e-3p hsa-miR-548aj-3p hsa-miR-144-5p hsa-miR-26a-5p hsa-miR-155-5p
hsa-miR-192-5p hsa-miR-759 hsa-miR-106b-5p hsa-miR-3529-3p hsa-miR-942-5p hsa-miR-622 hsa-miR-6747-5p hsa-miR-3912-5p hsa-miR-4790-3p hsa-miR-548v hsa-miR-548h-3p hsa-miR-4662b hsa-miR-5702 hsa-miR-6133 hsa-miR-504-5p hsa-miR-548aw hsa-miR-199b-3p hsa-miR-449a hsa-miR-5193 hsa-miR-4445-5p hsa-miR-5587-3p hsa-miR-23a-3p hsa-miR-548ae-3p hsa-miR-5197-3p hsa-miR-3115
hsa-miR-16-5p hsa-miR-155-3p hsa-miR-4725-5p hsa-miR-4716-5p hsa-miR-6127 hsa-miR-612 hsa-miR-6766-3p hsa-miR-3689f hsa-miR-7977 hsa-miR-548ac hsa-miR-92a-2-5p hsa-miR-202-3p hsa-miR-4701-5p hsa-miR-6838-5p hsa-miR-6843-3p hsa-miR-24-3p hsa-miR-140-3p hsa-miR-548ah-3p hsa-miR-330-3p hsa-miR-4533 hsa-miR-765 hsa-miR-3122 hsa-miR-34a-5p hsa-miR-34c-5p hsa-miR-4512
hsa-miR-548d-3p hsa-miR-6781-5p hsa-miR-6842-5p hsa-miR-5196-5p hsa-miR-2110 hsa-miR-128-2-5p hsa-miR-491-5p hsa-let-7g-5p hsa-miR-548x-5p hsa-miR-4465 hsa-miR-652-3p hsa-miR-4678 hsa-miR-6808-5p hsa-miR-335-5p hsa-miR-4259 hsa-miR-1229-5p hsa-miR-28-3p hsa-miR-3144-3p hsa-miR-1264 hsa-miR-3692-3p hsa-miR-1233-5p hsa-miR-3165 hsa-miR-519d-3p hsa-miR-570-3p hsa-miR-548aj-5p
hsa-miR-19a-5p hsa-miR-660-3p hsa-miR-26b-5p hsa-miR-410-3p hsa-let-7d-5p hsa-miR-300 hsa-miR-3163 hsa-miR-6756-5p hsa-miR-4756-5p hsa-miR-4260 hsa-miR-146b-5p hsa-miR-512-3p hsa-miR-548as-3p hsa-miR-6078 hsa-miR-542-3p hsa-miR-25-3p hsa-miR-1272 hsa-miR-6754-3p hsa-miR-4435 hsa-miR-6777-3p hsa-miR-4782-3p hsa-miR-1468-3p hsa-miR-3135b hsa-miR-663a hsa-miR-4755-3p
hsa-miR-425-3p hsa-miR-3924 hsa-miR-3150b-3p hsa-miR-548g-5p hsa-miR-1827 hsa-miR-548e-3p hsa-miR-199b-5p hsa-miR-30a-3p hsa-miR-3148 hsa-miR-200a-3p hsa-miR-6825-5p hsa-miR-4705 hsa-miR-150-5p hsa-miR-548c-3p hsa-miR-588 hsa-miR-6128 hsa-miR-7114-5p hsa-miR-1237-5p hsa-miR-374c-3p hsa-miR-128-1-5p hsa-miR-3609 hsa-miR-4282 hsa-miR-4514 hsa-miR-3184-5p hsa-miR-143-3p
hsa-miR-182-5p hsa-miR-548z hsa-miR-382-3p hsa-miR-181b-5p hsa-miR-6805-5p hsa-miR-1910-3p hsa-miR-6815-3p hsa-miR-499b-3p hsa-miR-3659 hsa-miR-6891-5p hsa-miR-125b-1-3p hsa-miR-6809-5p hsa-miR-7158-5p hsa-miR-148a-3p hsa-miR-6755-5p hsa-miR-4476 hsa-miR-98-5p hsa-miR-3944-5p hsa-miR-6130 hsa-miR-4276 hsa-miR-20a-5p hsa-miR-4779 hsa-miR-320a-3p hsa-miR-3065-5p hsa-miR-548aq-3p
hsa-miR-508-3p hsa-miR-4719 hsa-miR-3663-5p hsa-miR-545-3p hsa-miR-643 hsa-miR-6839-5p hsa-miR-450a-2-3p hsa-miR-200b-5p hsa-let-7c-5p hsa-miR-5195-3p hsa-miR-4784 hsa-miR-4531 hsa-miR-6780b-5p hsa-miR-1247-3p hsa-miR-4488 hsa-miR-93-5p hsa-miR-6736-5p hsa-miR-3928-3p hsa-miR-4650-5p hsa-let-7i-5p hsa-miR-485-5p hsa-miR-412-3p hsa-miR-199a-3p hsa-let-7a-5p hsa-miR-548az-5p
hsa-miR-876-5p hsa-miR-7515 hsa-miR-7850-5p hsa-miR-5197-5p hsa-miR-3689b-5p hsa-miR-1825 hsa-miR-3129-5p hsa-miR-6876-5p hsa-miR-221-3p hsa-miR-6749-3p hsa-miR-4709-3p hsa-miR-875-3p hsa-miR-3613-3p hsa-miR-200c-3p hsa-miR-497-5p hsa-miR-6873-3p hsa-miR-6737-5p hsa-miR-149-3p hsa-miR-6778-5p hsa-miR-486-3p hsa-miR-6887-5p hsa-miR-203b-3p hsa-miR-339-5p hsa-miR-4739 hsa-miR-655-3p
hsa-miR-223-3p hsa-miR-6885-5p hsa-miR-378j hsa-miR-215-3p hsa-miR-7109-5p hsa-miR-4731-3p hsa-miR-550b-2-5p hsa-miR-5697 hsa-miR-7973 hsa-miR-766-5p hsa-miR-1301-3p hsa-let-7b-5p hsa-miR-1180-3p hsa-miR-103a-3p hsa-miR-4451 hsa-miR-595 hsa-miR-4763-3p hsa-miR-504-3p hsa-miR-455-3p hsa-miR-423-5p hsa-miR-320e hsa-miR-4426 hsa-miR-185-5p hsa-miR-4470 hsa-miR-222-5p
hsa-miR-30d-3p hsa-miR-19b-2-5p hsa-miR-27a-3p hsa-miR-564 hsa-miR-5007-5p hsa-miR-4458 hsa-miR-7150 hsa-miR-25-5p hsa-miR-8085 hsa-miR-324-3p hsa-miR-193b-3p hsa-miR-6758-3p hsa-miR-125a-5p hsa-miR-891a-3p hsa-miR-122-5p hsa-miR-329-5p hsa-miR-6884-5p hsa-miR-145-5p hsa-miR-6771-5p hsa-miR-324-5p hsa-miR-494-3p hsa-miR-3120-5p hsa-miR-214-5p hsa-miR-4660 hsa-miR-1909-3p
hsa-miR-214-3p hsa-miR-4474-3p hsa-miR-658 hsa-miR-5703 hsa-miR-5196-3p hsa-miR-1227-3p hsa-miR-4271 hsa-miR-4306 hsa-miR-1228-3p hsa-miR-31-5p hsa-miR-6812-5p hsa-miR-6837-3p hsa-miR-4697-5p hsa-miR-454-3p hsa-miR-376a-2-5p hsa-miR-27b-3p hsa-miR-4281 hsa-miR-19b-3p hsa-miR-936 hsa-miR-6131 hsa-miR-133a-3p hsa-miR-6792-5p hsa-miR-505-5p hsa-miR-9-5p hsa-miR-1207-5p
hsa-miR-18a-5p hsa-miR-148b-3p hsa-miR-6511a-5p hsa-miR-1265 hsa-let-7f-5p hsa-miR-544b hsa-miR-6835-5p hsa-miR-424-5p hsa-miR-195-5p hsa-miR-7154-3p hsa-miR-498-5p hsa-miR-106a-3p hsa-miR-4434 hsa-miR-3942-5p hsa-miR-3154 hsa-miR-4257 hsa-miR-30c-5p hsa-miR-4296 hsa-miR-1257 hsa-miR-4728-5p hsa-miR-1972 hsa-miR-505-3p hsa-miR-4736 hsa-miR-6831-5p hsa-miR-129-5p
hsa-miR-377-3p hsa-miR-199a-5p hsa-miR-6848-3p hsa-miR-6880-5p hsa-miR-30a-5p hsa-miR-342-3p hsa-miR-4640-3p hsa-miR-770-5p hsa-miR-4500 hsa-miR-449b-5p hsa-miR-4701-3p hsa-miR-152-3p hsa-miR-4647 hsa-miR-4743-5p hsa-miR-4682 hsa-let-7e-5p hsa-miR-342-5p hsa-miR-526b-3p hsa-miR-3167 hsa-miR-6510-5p hsa-miR-1321 hsa-miR-197-3p hsa-miR-6732-5p
